ELOVL fatty acid elongase family (ELOVL)
Homo sapiens, HGNC gene groups

References: PMID:37981715, PMID:26769304.

Identifier: HGNC group 3530

Members (7):
- ELOVL1 (ELOVL fatty acid elongase 1)
- ELOVL2 (ELOVL fatty acid elongase 2)
- ELOVL3 (ELOVL fatty acid elongase 3)
- ELOVL4 (ELOVL fatty acid elongase 4)
- ELOVL5 (ELOVL fatty acid elongase 5)
- ELOVL6 (ELOVL fatty acid elongase 6)
- ELOVL7 (ELOVL fatty acid elongase 7)
